# Axonal Transport (GO:0098930)

Organism: Homo sapiens
Source: Enrichr library GO Biological Process 2026
Set type: genes annotated to a Gene Ontology biological process
Resource: http://www.geneontology.org/

Genes (44):
HAP1 HIF1A NEFL TMEM230 ARMCX1 AP3B1 ARMCX6 TMEM108 ARMC10 AP3M2 BLOC1S1 AP3S2 AP3S1 MAPT BLOC1S3 DTNBP1 BLOC1S4 KIF3B ARMCX3 RAB21 HDAC6 SPAST ARMCX2 PAFAH1B1 AP3B2
AP3M1 SYBU SOD1 ARL8A SNAPIN KIF3A BLOC1S5 DCTN1 HSBP1 OPA1 BLOC1S2 MGARP ARL8B KIF1A KIF4A AP3D1 BLOC1S6 DST DYNC1H1
